Organism: Homo sapiens
Source: MSigDB 2026.2.Hs, GO biological process

Members (22):
TNF, CYP24A1, VDR, CYP1A1, NFKB1, FGF23, CYP11A1, GFI1, SNAI2, CUBN, UGT1A3, LGMN, IFNG, CYP3A4, CYP2R1, UGT1A4, CYP27B1, CYP27A1, PIAS4, GC, LRP2, SNAI1

Gene set: GOBP_VITAMIN_D_METABOLIC_PROCESS
vitamin D metabolic process
Exact source: GO:0042359
